# Abnormal auditory evoked potentials

Organism: Homo sapiens
Source: Human Phenotype Ontology gene annotations

An abnormality of the auditory evoked potentials, which are used to trace the signal generated by a sound, from the cochlear nerve, through the lateral lemniscus, to the medial geniculate nucleus, and to the cortex.

Genes with this phenotype in their diseases (14):
- EDNRB (endothelin receptor type B): ABCD syndrome (OMIM:600501, 1/1)
- DIAPH3 (diaphanous related formin 3): autosomal dominant auditory neuropathy 1 (OMIM:609129)
- MTMR2 (myotubularin related protein 2): Charcot-Marie-Tooth disease type 4B1 (OMIM:601382)
- NMNAT1 (nicotinamide nucleotide adenylyltransferase 1): spondyloepiphyseal dysplasia, sensorineural hearing loss, impaired intellectual development, and leber congenital amaurosis (OMIM:619260, 2/2)
- ERCC6 (ERCC excision repair 6, chromatin remodeling factor): Cockayne syndrome type 2 (OMIM:133540)
- MYH3 (myosin heavy chain 3): Freeman-Sheldon syndrome (OMIM:193700)
- LMNB1 (lamin B1): Adult-onset autosomal dominant leukodystrophy (ORPHA:99027, frequent)
- NDRG1 (N-myc downstream regulated 1): Charcot-Marie-Tooth disease type 4D (OMIM:601455)
- GJC2 (gap junction protein gamma 2): Autosomal recessive spastic paraplegia type 44 (ORPHA:320401, very frequent)
- CYP27A1 (cytochrome P450 family 27 subfamily A member 1): Cerebrotendinous xanthomatosis (ORPHA:909, frequent)
- OPA1 (OPA1 mitochondrial dynamin like GTPase): optic atrophy with or without deafness, ophthalmoplegia, myopathy, ataxia, and neuropathy (OMIM:125250)
- EBP (EBP cholestenol delta-isomerase): MEND syndrome (ORPHA:401973, frequent)
- ARHGEF2 (Rho/Rac guanine nucleotide exchange factor 2): neurodevelopmental disorder with midbrain and hindbrain malformations (OMIM:617523, 1/2)
- ERCC8 (ERCC excision repair 8, CSA ubiquitin ligase complex subunit): Cockayne syndrome type 1 (OMIM:216400)

Genes in whose patients this phenotype was looked for and not seen (1):
- TUBA4A (tubulin alpha 4a): spastic ataxia 11, autosomal dominant (OMIM:621226, 0/4)

Further genes annotated to more specific terms (15):
CTSA ERCC4 GALC HIKESHI HYCC1 KARS1 MOGS NEFL OTOF PSAP RIPOR2 SH3TC2 SOX10 SPTBN4 TIMM8A

Identifier: HP:0006958
Synonyms: Abnormal brainstem auditory-evoked potentials
Parent terms: is a Abnormality of peripheral nervous system electrophysiology; is a Abnormal brain-evoked potentials
Child terms with annotated genes: Absent brainstem auditory responses (12); Delayed brainstem auditory evoked response conduction time (6)
